Organism: Homo sapiens
Source: Gene Ontology annotations
Aspect: biological process
Evidence codes: NAS non-traceable author statement

Genes annotated directly (1):
- ACSM1 (acyl-CoA synthetase medium chain family member 1): involved in, NAS PMID:11470804

GO term: benzoate metabolic process
The chemical reactions and pathways involving benzoate, the anion of benzoic acid (benzenecarboxylic acid), a fungistatic compound widely used as a food preservative; it is conjugated to glycine in the liver and excreted as hippuric acid.
Identifier: GO:0018874
Synonyms: benzoate metabolism
Parent terms: is a monocarboxylic acid metabolic process; is a benzene-containing compound metabolic process
